Organism: Homo sapiens
Source: Probes & Drugs

Targets (21):
- HTR1A (5-hydroxytryptamine receptor 1A): biochemical pActivity 5.78
- ADRA2B (adrenoceptor alpha 2B): biochemical pActivity 5.53
- HTR6 (5-hydroxytryptamine receptor 6): biochemical pActivity 5.52
- NISCH (nischarin): biochemical pActivity 6.5
- SLC6A4 (solute carrier family 6 member 4): biochemical pActivity 5.88
- ADRA2A (adrenoceptor alpha 2A): biochemical pActivity 5.24
- HTR7 (5-hydroxytryptamine receptor 7): biochemical pActivity 5.88
- ADRA2C (adrenoceptor alpha 2C): biochemical pActivity 5.86
- ADRB1 (adrenoceptor beta 1): biochemical pActivity 5.17
- HTR1E (5-hydroxytryptamine receptor 1E): biochemical pActivity 5.51
- CHRM5 (cholinergic receptor muscarinic 5): biochemical pActivity 5.1
- CPT2 (carnitine palmitoyltransferase 2): biochemical pActivity 6.21
- MAOA (monoamine oxidase A): biochemical pActivity 5.42
- HTR2A (5-hydroxytryptamine receptor 2A): agonist; biochemical pActivity 7.22
- HTR2B (5-hydroxytryptamine receptor 2B): biochemical pActivity 8.8
- CHRM3 (cholinergic receptor muscarinic 3): biochemical pActivity 5.72
- SIGMAR1 (sigma receptor chaperone 1): biochemical pActivity 6.62
- HTR2C (5-hydroxytryptamine receptor 2C): agonist; biochemical pActivity 7.3
- ADRB2 (adrenoceptor beta 2): biochemical pActivity 7.58
- HTR1B (5-hydroxytryptamine receptor 1B): biochemical pActivity 5.69
- HTR1D (5-hydroxytryptamine receptor 1D): biochemical pActivity 5.81

Compound: ALEPH-2
